Gene set: ZNF467 human tf ARCHS4 coexpression
Species: Homo sapiens
Database: Enrichr library ARCHS4 TFs Coexp
Set type: genes whose expression correlates most with the named gene across public RNA-seq samples
Resource: http://amp.pharm.mssm.edu/archs4

Genes (299):
CYBC1, PREX1, STAT6, AOAH, FGD3, CEBPD, HBA1, TNFRSF1B, PIK3CD, C11orf21, RP4-669L17.8, YPEL3, RARA, RAB24, LLNLF-173C4.2, UNC13D, TLR2, FCN1, ADGRE3, CSF3R, RASGRP4, CORO1A, CYTH4, RPS6KA1, S100A9,
HLA-E, CTSS, TLR8, GIMAP8, ABTB1, LILRA2, CDA, DYSF, GRK2, GNAI2, SIGLEC10, VSIR, PLEKHO2, PLBD1, HK3, MAP3K11, LILRA6, ARHGAP30, C10orf105, VASP, PXN, S1PR4, FRAT1, ZYX, HBA2,
NBEAL2, RP11-34P13.15, LRP10, CSF2RB, CLDN9, ATG16L2, DEF6, IMPDH1, SIGLEC5, HCG27, SLC12A9, TMEM71, PRKD2, LTB4R, CPPED1, MBD6, BCL3, ITGAX, PLCB2, CLEC4E, MOB3A, STAT5B, CHST15, IFITM2, ITM2B,
TXNIP, RNF149, SIGLEC9, COTL1, DPEP2, PHC2, GIMAP1-GIMAP5, CEACAM3, ARRB2, PHOSPHO1, ARHGAP27, NTNG2, C19orf38, RIPOR2, CCDC88B, NOD2, C5AR1, AC018755.18, PSTPIP1, RHOG, SHKBP1, PADI4, PPP1R18, FRAT2, GRK6,
TRAPPC14, NCF2, IQSEC1, OSCAR, ARHGAP9, MNDA, PROK2, NLRC4, HLA-C, PACS1, UBALD2, XPO6, DOK3, WDTC1, RGS14, THEMIS2, OR52K3P, SH3BP1, JAML, MXD1, PTAFR, BST1, PSD4, DHX34, ARAP3,
SLC46A2, TBC1D10C, ALOX5, NLRP12, RNPEPL1, GMIP, HCK, PRMT2IP, PGGHG, EHBP1L1, TYK2, LRCH4, MAP3K3, RNASET2, GLT1D1, SELPLG, NADK, SPI1, LILRA1, RP11-206L10.2, EVI2B, NCF1C, LAPTM5, CXCR1, APOBEC3A,
LITAF, SIRPB2, OXER1, RGS19, ARHGAP45, HCAR2, R3HDM4, SAP25, CFP, NCF1, NLRP6, ZDHHC18, ADAM8, MYO1F, HCLS1, PTPN6, CLEC12A, EFHD2, CD1D, FCGR3A, GCA, ICAM3, TYROBP, ZNF865, ARHGEF1,
TFEB, FKBP8, ABCA7, MED25, LIMD2, TNFRSF1A, B3GNT8, VNN2, FFAR2, TGFB1, WAS, SECTM1, TSC22D4, IL6R, PGLYRP1, ZBTB7B, ADGRE5, STK40, AC138035.3, LIMK2, RGL2, PLPPR2, ANKRD13D, CD300LB, MSRB1,
SLC11A1, PBX2, RP11-34P13.16, CLEC4D, LILRB3, ALPL, TREML3P, RNF166, PRKCD, CDC42SE1, AKNA, TLR1, FAM157A, DENND3, STX11, SIRPB1, SBNO2, AQP9, ITGB2, AP5B1, LLNLF-176F2.1, LST1, SLC45A4, AMPD2, MBOAT7,
LYN, CYP4F3, SIGLEC14, TCIRG1, CTDSP1, TREM1, TNFRSF10C, CLEC7A, NCF1B, SH3BP2, CEACAM4, ADGRE2, NLRP1, SELL, GPBAR1, MMP25, PLEKHG3, GPSM3, P2RY13, LILRB2, FLOT2, CYBA, SIPA1, CCR3, BCL6,
PILRA, HLA-A, MEFV, PPM1M, RP11-120K18.3, RXRA, ADGRG3, TYMP, STXBP2, LPAR2, HLA-B, KDM6B, RASSF5, FPR2, APBB1IP, FCGR3B, NCF4, LSP1, IL17RA, CXCR2, ARHGAP25, SMAP2, ARAP1, RIN3, MX2,
RASGRP2, CSK, OGFR, LILRA5, RASSF2, FGR, S100A8, HRH2, FAM193B, LRRC25, FPR1, PANX2, KLF2, CTD-3088G3.8, PPM1F, LFNG, FMNL1, IL1R2, GNB2, RAB43, ITGAM, PARVG, MYD88, ARHGAP4
